# toxin resistance: increased (dermaseptin s3(1-16)-NH2)

Organism: Saccharomyces cerevisiae S288C
Source: Saccharomyces Genome Database phenotype annotations

Genes whose perturbation gives this phenotype (22):
- SRC1 (Src1p): null, classical genetics, this study used a truncated derivative with full activity PMID:17587229
- AIF1 (Aif1p): null, classical genetics, this study used a truncated derivative with full activity PMID:17587229
- MPA43 (Mpa43p): null, classical genetics, this study used a truncated derivative with full activity PMID:17587229
- PIP2 (oleate-activated transcription factor PIP2): null, classical genetics, this study used a truncated derivative with full activity PMID:17587229
- PHO92 (mRNA-binding phosphate metabolism regulator): null, classical genetics, this study used a truncated derivative with full activity PMID:17587229
- HST3 (NAD-dependent histone deacetylase HST3): null, classical genetics, this study used a truncated derivative with full activity PMID:17587229
- ZRC1 (Zn(2+) transporter ZRC1): null, classical genetics, this study used a truncated derivative with full activity PMID:17587229
- PTP3 (tyrosine protein phosphatase PTP3): null, classical genetics, this study used a truncated derivative with full activity PMID:17587229
- IZH2 (PAQR-type receptor): null, classical genetics, this study used a truncated derivative with full activity PMID:17587229
- AMD1 (AMP deaminase): null, classical genetics, this study used a truncated derivative with full activity PMID:17587229
- ATS1 (Ats1p): null, classical genetics, this study used a truncated derivative with full activity PMID:17587229
- CSI1 (Csi1p): null, classical genetics, this study used a truncated derivative with full activity PMID:17587229
- FMS1 (polyamine oxidase): null, classical genetics, this study used a truncated derivative with full activity PMID:17587229
- YLR112W (uncharacterized protein): null, classical genetics, this study used a truncated derivative with full activity PMID:17587229
- SPO13 (Spo13p): null, classical genetics, this study used a truncated derivative with full activity PMID:17587229
- GAL2 (galactose permease GAL2): null, classical genetics, this study used a truncated derivative with full activity PMID:17587229
- YLR125W (uncharacterized protein): null, classical genetics, this study used a truncated derivative with full activity PMID:17587229
- YLL020C: null, classical genetics, this study used a truncated derivative with full activity PMID:17587229
- YGR126W (uncharacterized protein): null, classical genetics, this study used a truncated derivative with full activity PMID:17587229
- STM1 (Stm1p): null, classical genetics, this study used a truncated derivative with full activity PMID:17587229
- YPL205C: null, classical genetics, this study used a truncated derivative with full activity PMID:17587229
- IZH3 (Izh3p): null, classical genetics, this study used a truncated derivative with full activity PMID:17587229

Parent terms: is a toxin resistance: increased
